Uracil
Homo sapiens, Harmonizome dataset HMDB Metabolites of Enzymes

Link: http://www.hmdb.ca/metabolites/HMDB00300
Set type: metabolite
Association: protein-metabolite associations by manual literature curation
Measurement: association by literature curation

Genes (8):
- DPYD (dihydropyrimidine dehydrogenase)
- TYMP (thymidine phosphorylase)
- GPR17 (G protein-coupled receptor 17)
- UPRT (uracil phosphoribosyltransferase homolog)
- UCKL1 (uridine-cytidine kinase 1 like 1)
- UPP1 (uridine phosphorylase 1)
- UPP2 (uridine phosphorylase 2)
- PNP (purine nucleoside phosphorylase)
